# POU6F2 (POU class 6 homeobox 2)

Organism: Homo sapiens
Source: ChEA3 tissue library, endocrine glands
Content: genes co-expressed with the factor in samples of this tissue

Co-expressed genes (300):
CCL15-CCL14, AC005176.2, BLACE, OSGIN1, SAXO5, EPS15P1, NANOGNB, RP11-12A2.1, TUBB8P8, RP11-439L8.2, RP11-597A11.3, SH2D7, RP11-420K14.6, RGS13, POTEJ, AC018865.5, RP1-274L7.4, GOLGA2P9, RPL34P18, FATE1, AKR1B1P1, MTND2P21, RP11-114G11.3, AC083873.4, MED15P7,
ARRDC5, RP11-863K10.4, BPIFA1, MED15P1, GAPDHP75, AC004987.9, AC073869.2, OR4A46P, CTD-2620I22.2, RP1-172I22.1, GOLGA8G, COX7A2P1, RP11-210H10__A.1, RP11-569G9.7, RP11-404G16.2, NUTM2G, GS1-388B5.1, ST13P13, RP11-296A18.5, CTC-428G20.1, RPL23AP81, RPL29P3, ST13P19, ACTG1P12, RPSAP14,
RP11-20O24.1, RP1-181J22.1, COX6B1P4, CHCHD2P5, NCOR1P1, TUBBP9, HMGN1P38, RP3-423B22.5, RP11-229P13.27, RP13-444K19.1, CRADD, PLK5, PRAMEF19, RP11-204C16.4, RP11-76E16.2, FTLP1, RP11-685B14.1, RP11-371E8.4, PRDM6, C11orf65, HOXA6, RP11-30B1.1, OR11K1P, FYRD1, PIERCE2,
AIFM3, FTLP14, C17orf67, CTD-2643K12.1, RP11-136I13.1, GALT, RP11-119H12.1, EEF1B2P1, SCGB3A2, LSMEM2, EIF4A2P4, PRDX1P1, RP11-467L13.5, GOLGA8S, C9orf152, MTND2P29, KLRC4-KLRK1, RP11-831H9.11, RPL21P32, TMEM140, AL135787.1, AC009961.2, RAX2, MRPS7, RPSAP9,
MAD1L1, LINC02898, PEX39, HSPA8P5, MUC4, FSTL4, SIRT3, OR7E94P, RPS2P32, SNX5P1, EEF1B2P6, EVPLL, CTNND2, CTB-47B8.1, IPPK, RPL13AP5, RP11-728K20.1, ZNF226, TOR2A, ACOT1, XXBAC-BPG246D15.9, LA16C-60G3.7, AL161905.1, RPL23AP48, RP11-330L19.1,
CIB2, RPS4XP5, RPL26P30, UXT, MVK, RP11-144C15.2, AMER1, TXNDC17, NPM1P37, EEF1A1P15, EEF1A1P36, RPS2P7, SPATA24, CTA-963H5.5, RPL26P19, RPS4XP7, RP11-494K3.2, BCRP2, GOLGA8F, SLC25A1, CPN2, RP11-235E17.2, COX20P1, RPL5P1, ABITRAM,
RP11-266L9.6, RP11-447H19.3, TARBP2, ACYP2, GTF3C5, HMGB1P4, RPS7P14, PANK4, PARP16, MMAB, GNB1L, RPL7P19, GABRA1, RTL8B, METTL17, BRI3BPP1, DHPS, MTATP8P2, TTC23L, CDADC1, ATF4P4, RP11-435F17.1, GOLGA6L4, RPL7AP66, RPS7P1,
RNF126, MOG, PRELID1P1, ZFAND2A, SNCG, RPS4XP8, RP4-778K6.1, PCDHB9, DENND10, OLFML1, SLC33A2, MSRB2, RP11-79P5.10, PIGU, RP11-16F15.2, OSCP1, NNAT, TIMM13, PTMAP4, RPUSD3, NLRP8, RP11-480I12.9, ITGAE, RBKS, NACAD,
MPV17, CRYL1, STN1, SLC35H1, MGME1, RP11-507E23.1, NUTM2D, ST13P5, MS4A4E, ZNF620, CD300LG, MPC2, ARHGAP26, EIF4BP7, RP11-162P23.2, DDA1, EXOSC4, EEF1A1P29, SV2B, GSTA9P, HHLA1, TMEM60, ENDOG, CMC4, ACTBP7,
ENAM, SNTG1, SUPT3H, FTLP6, C3orf86P, ISY1, SPATA33, POTEH, CTD-3138B18.4, PIH1D1, WDR20, BORCS7-ASMT, PSMG3, IL12RB1, ZNF610, RITA1, EBP, MPHOSPH6, YWHAZP2, HIGD2A, FTLP2, TMEM86B, ATP13A5, AKR7A2, RPL13AP2,
RP11-474G23.1, NDUFAB1, UCHL1, MTCP1, RPL21P122, SCGB2B2, ACOT8, HOXA3, ATP6V0D2, NDUFB4, MEA1, IFI27L1, ZNF625, MRPL34, FRG1CP, TNFSF14, P2RY11, CTD-2666L21.2, MOBP, GSTT2B, BRINP2, RP11-597G23.1, SLC51A, CDC26, SFXN4,
CHCHD2, PHACTR4, CTD-3006G17.2, RP11-122G18.7, ZNF836, TIMM8BP2, RPL26L1, UBE2SP2, MGST2, RPS2P28, GOLGA7, SWSAP1, PRICKLE3, RPL13AP6, SGTB, RP1-76C18.1, LSM4, BTF3L4P2, RPL37P6, SDS, DMAC1, NDUFS6, CTB-52I2.4, RP11-820K3.3, RP13-130D24.1
